Organism: Homo sapiens
Source: Enrichr library Tabula Sapiens
Set type: marker genes of a cell type
Resource: https://tabula-sapiens-portal.ds.czbiohub.org/

Genes (101):
ADAMTS1, ATP5F1E, B2M, BTG1, C11orf96, CCL4, DDX5, EEF1A1, EIF1, FAU, FTH1, FTL, GPX3, H3-3B, HSP90AA1, IFITM3, JAG1, LCN1, LYZ, MGP, MT-ATP6, MT-CO1, MT-CO2, MT-CO3, MT-CYB,
MT-ND1, MT-ND2, MT-ND3, MT-ND4, MT-ND5, MYL1, PMEL, PTMA, RPL11, RPL12, RPL13A, RPL14, RPL15, RPL18, RPL18A, RPL19, RPL21, RPL23A, RPL26, RPL27A, RPL28, RPL29, RPL3, RPL30, RPL32,
RPL34, RPL35, RPL35A, RPL36, RPL37, RPL37A, RPL38, RPL39, RPL41, RPL5, RPL7A, RPL8, RPL9, RPLP1, RPLP2, RPS11, RPS13, RPS14, RPS15, RPS15A, RPS16, RPS18, RPS19, RPS2, RPS21,
RPS23, RPS24, RPS25, RPS27, RPS27A, RPS28, RPS29, RPS3, RPS3A, RPS4X, RPS6, RPS7, RPS8, RPS9, S100A6, SERPINE2, SRGN, SRP14, SRSF7, TCAP, TM4SF1, TMSB10, TMSB4X, TPT1, TYRP1,
VIM

Gene set: Eye-cd4-positive, Alpha-Beta T Cell
